Transcription factor: Zbtb1 (zinc finger and BTB domain containing 1)
Species: Mus musculus
Database: DoRothEA, low-confidence levels D and E
Confidence scale: A (highest, curated) to E (lowest, predicted from motifs or co-expression)

Confidence E, negative mode of regulation (233):
Trip11, Thumpd1, Prdm2, Zfp24, Zfp558, Trmt10a, Fgfr1op2, N4bp2l2, Ice2, 4933427D14Rik, U2surp, Igip, Supt20, Rsbn1l, Tial1, Birc2, Sos1, Jrkl, Cspp1, Fbxl4, Npepps, Tasor, Slc35e2, Pcmtd1, Zfp62,
Atg12, Zfp322a, Mphosph8, Dido1, Phf6, Pcf11, Spidr, Slc35d1, Cep162, Zbtb26, Helq, Arl6ip6, Zbtb25, Stx16, Pik3ca, Hook3, Mllt10, Ncapd2, Fam149b, Rbm39, Smc6, Ranbp6, R3hdm2, Zc3h11a, Nhlrc2,
Lyst, Hp1bp3, Casp8ap2, Stx2, Itsn2, Ptprf, Ofd1, Slc35a5, Primpol, Pwwp2a, Ankrd49, Rad52, Cggbp1, Ubn2, Scai, Poli, Atm, Pura, Zkscan1, Helz, Mitd1, Gabpa, Pds5a, Abhd3, Pcmtd2,
Tdrd6, Ankrd10, Cep135, Arid1b, Cdk13, Traf1, Tceanc2, Cdkn1b, Papolg, Atrx, Tmem170, Hsd17b1, Mindy2, Hmbox1, Vps41, Cep290, Nin, Fam133b, Rbm48, Elf2, Snrnp48, Elp1, Pcm1, Apaf1, Zfp12,
Map3k4, Zfp623, Zcchc8, Tent4b, Dnajb4, Lig4, Kdm4c, C87436, Hnrnph3, Krit1, Trpm7, Nsd3, Haus3, Map3k7, Ppp2r1a, Gab1, Vps13c, Zfp182, Ralgapa1, Tbck, Herc4, Mcm8, Yipf4, Ints8, Max,
Lats1, Fam13b, Ikzf2, Adnp, Swt1, Cdk19, Nek9, 3110040N11Rik, Bub3, Zbtb44, Tmem260, Dcun1d1, Msantd2, Zfp518b, Abcc5, Rbm41, Zbtb38, Zfp318, Zfp644, Pcnx4, Prox2, Tcp11l2, Bbs10, Dmtf1, Kat2b,
Dram2, Rpap2, Rnasel, Bmi1, Spart, Kif27, Akap11, Ptar1, Clk4, Zfp14, Mettl4, Dcun1d4, Abcc2, Pogz, Socs4, Tut4, Ttbk2, Pank2, Napb, Rsf1, Ift80, Setdb2, Tia1, Med17, Ints3,
Usp33, Nrdc, Cept1, Mto1, Zfp90, Fryl, Snx14, Usp48, Polk, Ankib1, Malt1, Kansl1l, S100pbp, Papola, Zfp78, Zbtb41, Dut, Xpo1, Phc1, Avil, Resf1, Rhbdd2, Dmtf1l, Ptgr3, Rbak,
Dcaf17, Tra2a, Trmt10b, Zfp292, Msl2, Zc3h14, Zfp397, Sp4, Zfp286, Nol8, Akap10, Tes3-ps, Nfya, Usp28, Prkci, Herpud2, Creb1, Skic3, Ppp1r21, Morc3, Oma1, Spin1, Sacm1l, Pals1, Pnisr,
Arsk, AI597479, Acin1, Anapc4, Snapc3, Atg4c, Zfp638, Zfp248
